Organism: Danio rerio
Source: ZFIN single-gene phenotypes, by affected structure or process
Aspect: biological process

Genes whose perturbation gives this phenotype (9):
- aqp1a.1 (aquaporin 1 (Colton blood group) a, tandem duplicate 1): (process quality) WT + MO1-aqp1a.1 ZDB-PUB-151218-1
- ca2 (carbonic anhydrase 2): (process quality) WT + MO2-ca2 ZDB-PUB-091120-55
- cahz (carbonic anhydrase): (process quality) WT + MO1-cahz ZDB-PUB-091120-55
- col6a1 (collagen, type VI, alpha 1): (increased rate) col6a1<ama605003/ama605003> (TU) ZDB-PUB-150730-1
- hif1ab (hypoxia inducible factor 1 subunit alpha b): (increased frequency) hif1ab<bns90/bns90> ZDB-PUB-181207-22
- hmox1a (heme oxygenase 1a): (increased frequency) WT + MO2-hmox1a ZDB-PUB-160902-5
- kdsr (3-ketodihydrosphingosine reductase): (increased rate) kdsr<muz106/muz106> (AB/TU) ZDB-PUB-190206-8
- mrpl24 (mitochondrial ribosomal protein L24): (process quality) AB + MO2-mrpl24 ZDB-PUB-200429-17
- vhl (von Hippel-Lindau tumor suppressor): (increased occurrence) vhl<hu2117/hu2117>; sh144Tg ZDB-PUB-200422-106; (increased occurrence) vhl<ihb2015001/ihb2015001> ZDB-PUB-150717-7

Phenotype: respiratory gaseous exchange by respiratory system
The process of gaseous exchange between an organism and its environment. In plants, microorganisms, and many small animals, air or water makes direct contact with the organism's cells or tissue fluids, and the processes of diffusion supply the organism with dioxygen (O2) and remove carbon dioxide (CO2). In larger animals the efficiency of gaseous exchange is improved by specialized respiratory organs, such as lungs and gills, which are ventilated by breathing mechanisms.
Identifier: GO:0007585
Parent terms: is a multicellular organismal process
